Organism: Homo sapiens
Source: Enrichr library Enrichr Libraries Most Popular Genes
Set type: genes that appear most often in gene set libraries or data types
Resource: http://amp.pharm.mssm.edu/Enrichr

Genes (121):
B2M, CTSZ, FSCN1, DLG1, MYO6, ECPAS, VAMP8, TFRC, CD74, SLC11A2, GPER1, RHOA, AURKA, TMED2, PINK1, TMED10, HDAC6, CYFIP1, EZR, CTNNB1, RAB14, HLA-DRB3, IQGAP1, PKD2, SNRPD2,
MLC1, MAPT, SNRPD1, NSMF, TLR9, APOE, NUMA1, RAB10, MAPK1, HLA-DRA, COPB1, SNRPB, RPS3, NUP62, HSPA1B, DCTN1, CDH1, BBS4, CLN3, SNRPG, CAV1, STX16, VAMP7, STX3, PTK2B,
SNRPD3, VTI1A, HLA-DQA1, RAB13, CA4, SORL1, LRRK2, ATP13A2, ITGB3, KCNC2, GRIN1, CDC42, CFTR, SYNE2, CNTNAP2, HSPA1A, GRIA1, VCP, PI4K2A, ANXA1, THY1, TOR1A, SIRT1, AP1G1, PSEN1,
FLOT2, MYO5A, SHANK2, PODXL, RAB11A, DTNBP1, VPS4A, APOA1, SNCA, APC, DLG4, CXADR, VAMP2, PCSK9, CLASP1, GRM7, STX4, CLASP2, STX7, RAD51, HYAL2, HLA-DPA1, FMR1, LDLR, TF,
VTI1B, HLA-DRB5, SNRPGP15, JUP, TRPV4, SNRPE, CTTN, CLTC, MYH9, SNRPF, ANK3, SIRT2, APP, FLOT1, RAB5A, MAP2K2, CLCN3, HTT, STX17, IGF2R, APOB

Gene list: GO Cellular Component 2017
